Organism: Xenopus tropicalis
Source: Gene Ontology annotations
Aspect: molecular function
Evidence codes: IEA electronic annotation

Genes annotated directly: enables, IEA (6):
- upp1 (uridine phosphorylase 1)
- mtap (methylthioadenosine phosphorylase)
- tymp (thymidine phosphorylase)
- upp2 (uridine phosphorylase 2)
- pnp (purine nucleoside phosphorylase)
- qprt (quinolinate phosphoribosyltransferase)

Further genes annotated to more specific terms (79):
- LOC100170623
- tnks2 (tankyrase, TRF1-interacting ankyrin-related ADP-ribose polymerase 2)
- parp1 (poly(ADP-ribose) polymerase 1)
- parp8 (poly(ADP-ribose) polymerase family member 8)
- LOC100494827 (protein mono-ADP-ribosyltransferase TIPARP)
- LOC100490338 (protein mono-ADP-ribosyltransferase PARP12)
- parp16 (poly(ADP-ribose) polymerase family member 16)
- parp14.4 (protein mono-ADP-ribosyltransferase PARP14, gene 4)
- poglut1 (protein O-glucosyltransferase 1)
- parp14.5 (protein mono-ADP-ribosyltransferase PARP14, gene 5)
- parp4.2 (protein mono-ADP-ribosyltransferase PARP4 gene 2)
- LOC101732240 (protein mono-ADP-ribosyltransferase TIPARP)
- zc3av1 (zinc finger CCCH-type antiviral protein 1)
- art5l.3 (ADP ribosyltransferase 5 like gene 3)
- xxylt1 (xyloside xylosyltransferase 1)
- aprtl (adenine phosphoribosyltransferase like)
- qtrt1 (queuine tRNA-ribosyltransferase 1)
- large1 (LARGE xylosyl- and glucuronyltransferase 1)
- fmnl2 (formin like 2)
- LOC101731886 (protein mono-ADP-ribosyltransferase PARP15-like)
- LOC116408937 (ecto-ADP-ribosyltransferase 5-like)
- parp12.4 (protein mono-ADP-ribosyltransferase PARP12)
- gxylt1 (glucoside xylosyltransferase 1)
- LOC108648817 (protein mono-ADP-ribosyltransferase PARP15-like)
- LOC100489326
- LOC108648819
- aprt (adenine phosphoribosyltransferase)
- parp14l (poly (ADP-ribose) polymerase family, member 14 like gene 1)
- parp3 (poly(ADP-ribose) polymerase family member 3)
- LOC116408630
- LOC101731378
- parp11 (poly(ADP-ribose) polymerase family member 11)
- tiparp (TCDD inducible poly(ADP-ribose) polymerase)
- parp14.2 (poly (ADP-ribose) polymerase family, member 14, gene 2)
- XB5799088 (provisional ortholog of ADP-ribosyltransferase 5)
- xylt1 (xylosyltransferase I)
- art1 (ADP-ribosyltransferase 1 gene 1)
- parp4.4 (poly(ADP-ribose) polymerase family member 4 gene 4)
- LOC116406428 (poly(ADP-ribose) polymerase family member 9)
- parp14 (poly(ADP-ribose) polymerase family member 14 gene 1)
- LOC116408723 (erythroblast NAD(P)(+)--arginine ADP-ribosyltransferase-like)
- qtrt2 (queuine tRNA-ribosyltransferase accessory subunit 2)
- qng1 (Q-nucleotide N-glycosylase 1)
- ppat (phosphoribosyl pyrophosphate amidotransferase)
- nampt (nicotinamide phosphoribosyltransferase)
- parp14.3 (protein mono-ADP-ribosyltransferase PARP14, gene 3)
- parp6 (poly(ADP-ribose) polymerase family member 6)
- parp4.5 (protein mono-ADP-ribosyltransferase PARP4 gene 5)
- parp10 (poly(ADP-ribose) polymerase family member 10)
- art5 (ADP-ribosyltransferase 5)
- art1.3 (ADP-ribosyltransferase 1 gene 3)
- LOC100489821
- sirt4 (sirtuin 4)
- LOC105947701
- LOC100493422 (ecto-ADP-ribosyltransferase 5-like)
- tnks (tankyrase, TRF1-interacting ankyrin-related ADP-ribose polymerase)
- poglut3 (protein O-glucosyltransferase 3)
- parp2 (poly(ADP-ribose) polymerase 2)
- parp14.6 (protein mono-ADP-ribosyltransferase PARP14, gene 6)
- umps (uridine monophosphate synthetase)
- LOC100489490
- LOC100145149
- hprt1 (hypoxanthine phosphoribosyltransferase 1)
- parp12.3 (poly(ADP-ribose) polymerase family member 12)
- LOC100494987 (protein mono-ADP-ribosyltransferase TIPARP)
- gxylt2 (glucoside xylosyltransferase 2)
- rxylt1 (ribitol xylosyltransferase 1)
- parp4.3 (protein mono-ADP-ribosyltransferase PARP4 gene 3)
- art1.2 (ADP-ribosyltransferase 1 gene 2)
- LOC116407752 (protein mono-ADP-ribosyltransferase PARP15-like)
- prtfdc1 (phosphoribosyl transferase domain containing 1)
- parp9 (poly(ADP-ribose) polymerase family member 9)
- xylt2 (xylosyltransferase II)
- large2 (LARGE xylosyl- and glucuronyltransferase 2)
- lacc1 (laccase (multicopper oxidoreductase) domain containing 1)
- parp14l.2 (Poly ADP Ribose Polymerase member 14 like, gene 2)
- LOC100485144
- parp4 (poly(ADP-ribose) polymerase family member 4)
- LOC100491162 (protein mono-ADP-ribosyltransferase PARP15)

GO term: pentosyltransferase activity
Catalysis of the transfer of a pentosyl group from one compound (donor) to another (acceptor).
Identifier: GO:0016763
Synonyms: transferase activity, transferring pentosyl groups
Parent terms: is a glycosyltransferase activity
Child terms with annotated genes: NAD+ poly-ADP-ribosyltransferase activity (56); amidophosphoribosyltransferase activity (1); nicotinate-nucleotide diphosphorylase (carboxylating) activity (1); orotate phosphoribosyltransferase activity (1); purine-nucleoside phosphorylase activity (3); tRNA-guanosine(34) queuine transglycosylase activity (3); pyrimidine-nucleoside phosphorylase activity (3); xylosyltransferase activity (10); nicotinamide phosphoribosyltransferase activity (1); purine phosphoribosyltransferase activity (5); NAD+-protein mono-ADP-ribosyltransferase activity (21)
